Transcription factor: ZFHX4 (zinc finger homeobox 4)
Species: Homo sapiens
Database: ChEA3 tissue library, endocrine glands
Content: genes co-expressed with the factor in samples of this tissue

Co-expressed genes (299):
PEG10 TRIM24 CDK6 RHOBTB3 RDX TGFBR3 PPM1E LUZP2 SOAT1 PRKCA CEP85L ASB4 RNF150 FBXL7 FAM222A CCN3 ASTN1 DNER SLC16A9 ABHD2 B4GALT5 LACTB DNAJC12 PON2 SGCE
SLC35D1 PPIF ATRNL1 PLAGL1 NT5DC3 PLD1 GATA6 EXTL2 VCAM1 CYB5B SLC8A1 MCF2L2 RAB30 VAT1L SERPINA5 MBNL3 RUNDC3B FRMD5 IGF2BP1 VAPA MAN1A1 GNAI1 DCP2 CD83 PHYHIPL
HOXA5 PCDH10 LSM11 TMEM41A SCML1 KCNJ5 ADGRL3 GCOM1 FOSL2 PTPRH HSD17B11 PEG3 AGTR1 RSPO3 KLHL15 CPEB4 NUDT19 SLC23A2 CIDEB PLBD2 FDX1 NAV3 PDHX SHC3 CREM
PLTP LRRN3 GASK1B DIPK2A GSTA4 ST3GAL6 MAP3K15 PTRH2 NR5A1 ZIM2 SCML2 TSHZ2 PAPSS2 PELO GRID2 MB21D2 CDKN1C ARSK PCDH15 MGARP WNK3 TMEM237 KCNA4 TMEM170A NRK
MC2R RYBP RPS6P16 FBN2 FDXR IDH1 TMEM200A NCAM2 CYP51A1 NPTX2 SEMA6A SHOC1 JAKMIP2 RALYL MAGEA10 ZNF711 CEACAM1 DPP10 ST3GAL4 HERC4 JADE3 CCNE1 NAA16 CPED1 CFL2
SAR1B LRRTM4 SPECC1 ALAS1 FGF12 ERV3-1 AF111168.1 BZW1 RORA DNM3 QPRT DLK1 IL6R GK SULT2A1 PDK1 GRPEL1 SYT1 HS2ST1 ERN1 CCDC18 CALN1 SLC16A10 ACACA ADAMTS12
MME MEIS2 KLHL7 DHCR24 CNTNAP4 CYP11A1 CLCN5 SLC4A10 MCF2 GRAMD1B KCNG3 TCAF1 ZNF117 COL11A1 SEPTIN6 KIAA1958 LDLR BTBD3 SNX21 GNS C2 ZNF275 RMDN2 DNAJC2 SIMC1
LYVE1 ITGA8 NDRG4 DENND5B ROBO1 BCL10 RP11-77K12.1 TMEM26 SLC47A1 LDHAP3 GSTA1 TEX30 CACNA1D MDGA2 EPHB4 CCT6A3P CYP21A2 CCBE1 SLF1 TMEM97 ATG12 CLRN1 NLGN3 MAN2A1 CYP17A1
ACSL4 SLC12A1 RAP2C SMS FREM1 NREP CSTF1 AMMECR1 SIGLEC8 XYLB CKS2 AS3MT HEPH IRS2 ABCA1 FKBP9P1 BST2 LCORL ADAMTS19 HSPA13 CTD-2207O23.3 GBE1 PANK3 ST13P10 ETFDH
GPR157 MOB4 DNAJC25 STK3 NRCAM RFTN2 CDH9 P3H2 MASP1 PTP4A1 CENPO C2orf69 ITGA1 HSPA4L RP3-509L4.3 OAF C2CD2 COMMD10 ZBTB43 GABRQ GALC SAMD8 PRKAR2B RIMS2 COL28A1
MERTK STRIP2 RGS2 DAAM2 AKAP7 GUCY1A2 FBXO10 MEGF10 EEF1E1 SCN1A CA9 RNGTTP1 RO60 OR11A1 YARS2 RAE1 ZNF451 IRGQ RHOB AC002075.3 TMTC3 AGTR2 IL23R RAPGEF4 ZSCAN22
GAREM1 SULT1E1 SLC16A1 NPAT RP11-59E19.3 OXR1 MAGEA3 SLC31A1 ZNF738 FOXC1 PID1 BCHE RPL10L S1PR3 FOXRED2 PTGFR PHLPP1 SLC16A7 SERINC5 IDI1 RP3-354N19.3 GPC6 CCDC88A RAB31
